GO term: DNA-binding transcription factor binding
Organism: Drosophila melanogaster
Source: Gene Ontology annotations
Aspect: molecular function
Evidence codes: IBA biological aspect of ancestor; IEA electronic annotation; IGI genetic interaction; IMP mutant phenotype; IPI physical interaction; ISS sequence or structural similarity; TAS traceable author statement
Binding to a DNA-binding transcription factor, a protein that interacts with a specific DNA sequence (sometimes referred to as a motif) within the regulatory region of a gene to modulate transcription.
Identifier: GO:0140297
Parent terms: is a transcription factor binding
Child terms with annotated genes: cAMP response element binding protein binding (3); bHLH transcription factor binding (3); RNA polymerase II-specific DNA-binding transcription factor binding (43)

Genes annotated directly (69):
- vnd (ventral nervous system defective): enables, IPI with D PMID:17360441
- htk (hat-trick): enables, IPI with Su(H) PMID:31142544
- sc (scute): enables, IGI with E(spl)m7-HLH PMID:12466194; IGI with E(spl)mgamma-HLH PMID:12466194
- Mlf (Myelodysplasia/myeloid leukemia factor): enables, IPI with lz PMID:28742844
- eya (eyes absent): enables, IPI with so PMID:16125693
- Bin1 (Bicoid interacting protein 1): enables, IPI with Kr PMID:19049982
- Gug (Grunge): enables, IPI with eve PMID:11792320; IPI with hkb PMID:11792320
- Sobp (Sine oculis-binding protein): enables, IPI with so PMID:16125693
- E(spl)m7-HLH (Enhancer of split m7, helix-loop-helix): enables, IGI with sc PMID:12466194; IGI with da PMID:12466194
- ebi (ebi): enables, IPI with sna PMID:18309295
- dl (dorsal): enables, IPI with Dsp1 PMID:10606643; IPI with gro PMID:9774673
- kay (kayak): enables, IPI with vri PMID:23175847
- tou (toutatis): enables, IPI with pnr PMID:16141224
- Taf4 (TBP-associated factor 4): enables, IPI with Dlip3 PMID:12459265
- Mrtf: enables, IPI with bs PMID:15314239
- Hipk (Homeodomain interacting protein kinase): enables, IPI with pan PMID:19088090
- EcR (Ecdysone receptor): enables, IPI with alien PMID:10207062
- exd (extradenticle): enables, IPI with hth PMID:20634319; IPI with abd-A PMID:7846045; IPI with Ubx PMID:7846045; IPI with Dfd PMID:9878063
- chm (chameau): enables, IPI with Jra PMID:16391236; IPI with kay PMID:16391236
- lmd (lame duck): enables, IEA
- gfzf (GST-containing FLYWCH zinc-finger protein): enables, IPI with M1BP PMID:29158293
- D (Dichaete): enables, IPI with ind PMID:17360441; IPI with vnd PMID:17360441
- da (daughterless): enables, IGI with E(spl)m7-HLH PMID:12466194; IGI with E(spl)mgamma-HLH PMID:12466194
- Bfc (Booster for Crq): enables, IPI with srp PMID:34860835
- nej (nejire): enables, IPI with ci (part of positive regulation of smoothened signaling pathway) PMID:9109493; IEA
- ex (expanded): enables, IPI with yki PMID:27462444
- kni (knirps): enables, IPI with CtBP PMID:10982842
- E2f1: enables, IPI with Dp PMID:8022787
- hyx (hyrax): enables, IPI with ci PMID:19368795
- NC2alpha (Negative Cofactor 2alpha): enables, IPI with NC2beta PMID:11062130
- ci (cubitus interruptus): enables, IEA
- Coop (Corepressor of Pangolin): enables, IPI with pan PMID:20439429
- MED17 (Mediator complex subunit 17): enables, IPI with Hsf PMID:12556495; IPI with Dif PMID:12556495
- Cph (Chronophage): enables, ISS PMID:36069896
- Ack (Activated Cdc42 kinase): enables, IPI with yki PMID:27462444
- Chi (Chip): enables, IPI with pnr PMID:16141224
- Taf3 (TBP-associated factor 3): enables, IPI with bab1 PMID:11543621; IPI with bab2 PMID:11543621; IPI with Trl PMID:18367161
- brm (brahma): enables, IPI with sd PMID:24137538
- Rbf (Retinoblastoma-family protein): enables, IPI with Dp PMID:8675008; IPI with E2f1 PMID:8675008
- Iswi (Imitation SWI): enables, IPI with pnr PMID:16141224
- hth (homothorax): enables, IPI with exd PMID:20634319
- Su(fu) (Suppressor of fused): enables, IPI with ci PMID:25941387; IPI with ci PMID:9601642
- CtBP (C-terminal Binding Protein): enables, IPI with kni PMID:10982842; IPI with sna PMID:18309295; IPI with Kr PMID:19049982; IBA
- Ote (Otefin): enables, IPI with DNA-binding transcription factor binding PMID:18410727
- Dfd (Deformed): enables, IPI with exd PMID:9878063
- cic (capicua): enables, IPI with gro PMID:10652276
- pan (pangolin): enables, IPI with Coop PMID:20439429
- NC2beta (Negative Cofactor 2beta): enables, IPI with NC2alpha PMID:11062130
- Rbfox1 (RNA-binding Fox protein 1): enables, IPI with ci PMID:20226779
- arm (armadillo): enables, IPI with pan PMID:9751710
- HGTX (HGTX): enables, IPI with gro PMID:19232326
- Tgi (Tondu-domain-containing Growth Inhibitor): enables, IPI with sd PMID:23725764; IPI with sd PMID:23999857
- E(spl)mgamma-HLH (Enhancer of split mgamma, helix-loop-helix): enables, IGI with sc PMID:12466194; IGI with da PMID:12466194
- sna (snail): enables, IPI with CtBP PMID:18309295; IPI with ebi PMID:18309295
- rl (rolled): enables, IPI with cic PMID:17255944
- DnaJ-1 (DnaJ-like-1): enables, IPI with lz PMID:28742844
- ind (intermediate neuroblasts defective): enables, IPI with D PMID:17360441
- ix (intersex): enables, IPI with dsx PMID:18184648
- retn (retained): enables, IPI with gro PMID:9774673
- yki (yorkie): enables, IPI with sd PMID:18258485; IPI with sd PMID:18313299; IPI with hth PMID:19762509; IPI with ovo PMID:30504772
- edl (ETS-domain lacking): enables, IPI with pnt PMID:16362034
- Dsp1 (Dorsal switch protein 1): enables, IPI with dl PMID:10606643
- dod (dodo): enables, IPI with Cf2 PMID:11389437
- Dp: enables, IPI with E2f1 PMID:8022787
- gro (groucho): enables, IPI with hry, E(spl)m7-HLH, hkb PMID:10433905; IPI with cic PMID:10652276; IGI with E(spl)m7-HLH PMID:12466194; IPI with so PMID:16125693; 3 more
- MED19 (Mediator complex subunit 19): enables, IPI with abd-A PMID:24786462; IPI with Dfd PMID:24786462; IPI with Ubx PMID:24786462
- HDAC1 (Histone deacetylase 1): enables, TAS PMID:12711221
- abd-A (abdominal A): enables, IPI with exd PMID:7846045
- bs (blistered): enables, IPI with Mrtf PMID:15314239

Further genes annotated to more specific terms (41):
alien, asf1, asRNA:CR46018, Bap111, Bap60, bin3, cact, Charon, cos, crc, Crtc, dgrn, dome, E(bx), ebd1, et, ftz-f1, gce, Hr38, lilli, LKRSDH, lncRNA:CR33942, lncRNA:SMRG, Lpt, Mad,
Met, p53, pnr, pzg, Sarm, sens, shn, Sin3A, Snr1, Su(H), Su(var)2-10, tai, TP53INP, tup, tx, ush
